GO term: positive regulation of exosomal secretion
Species: Mus musculus
Database: Gene Ontology annotations
Description: Any process that activates or increases the frequency, rate or extent of exosomal secretion.
Identifier: GO:1903543
Synonyms: positive regulation of exosomal secretory pathway; positive regulation of extracellular vesicular exosome secretion; positive regulation of secretion of exosome; up regulation of exosomal secretion; up regulation of exosomal secretory pathway; up regulation of extracellular vesicular exosome secretion
Parent terms: is a positive regulation of cellular component biogenesis; is a positive regulation of exocytosis; is a regulation of exosomal secretion
Regulates: positively regulates exosomal secretion
Aspect: biological process
Evidence codes: IEA electronic annotation; IMP mutant phenotype; ISO sequence orthology

Genes annotated directly (1):
- Atp13a2 (ATPase type 13A2): involved in, IMP PMID:25392495; IEA; ISO

Genes annotated directly: involved in, IEA; ISO (10):
Chmp2a, Hgs, Sdc1, Sdc4, Sdcbp, Snf8, Stam, Tsg101, Vps4a, Vps4b

Genes annotated directly: involved in, ISO (4):
Rab7 Smpd3 Myo5b Pdcd6ip
